catecholaminergic polymorphic ventricular tachycardia 3
Caenorhabditis elegans, Alliance of Genome Resources disease annotations

A catecholaminergic polymorphic ventricular tachycardia that is characterized by early onset mortality and has material basis in variation in the chromosomal region 7p22-p14.

Identifier: DOID:0060677
Synonyms: CPVT3; CVPT3; TECRL-RELATED CONDITION; TECRL-RELATED DISORDERS
Parent terms: is a catecholaminergic polymorphic ventricular tachycardia
Evidence codes: IEA electronic annotation

Associated genes (1):
- art-1 (putative very-long-chain enoyl-CoA reductase art-1): implicated via orthology, IEA based on TECRL (Hsa)
